Organism: Mus musculus (genes given as human orthologs)
Source: Harmonizome dataset MPO Gene-Phenotype Associations
Set type: phenotype
Association: gene-phenotype associations from phenotyping studies of knockout mice
Measurement: association by various assays depending on phenotype

Genes (9):
TWSG1, COL2A1, ACVR2A, PCSK6, DISP1, PGAP1, CRIPTO, SHH, FAT1

Gene set: cyclopia
Cyclopia is a congenital abnormality in which there is only one eye. That eye is centrally placed in the area normally occupied by the root of the nose. (Human Phenotype Ontology, HP_0009914)
Link: http://www.informatics.jax.org/searches/Phat.cgi?id=MP:0005163
